KLF7 (Homo sapiens): relations recorded in curated interaction databases

KLF7 interacts with APP (BioGRID) [PMID 21832049]; FBXO38 (BioGRID/HPRD) [PMID 14729953]; HNRNPH1 (BioGRID) [PMID 26760575]; HNRNPL (BioGRID) [PMID 28611215]; IL1RN (IntAct) [PMID 33179750]; TNFSF10 (IntAct) [PMID 33179750]; YTHDC1 (BioGRID) [PMID 34048709].